# glycoprotein metabolic process

Organism: Canis lupus familiaris
Source: Gene Ontology annotations
Aspect: biological process
Evidence codes: IBA biological aspect of ancestor; IEA electronic annotation

The chemical reactions and pathways involving glycoproteins, a protein that contains covalently bound glycose (i.e. monosaccharide) residues; the glycose occurs most commonly as oligosaccharide or fairly small polysaccharide but occasionally as monosaccharide.

Genes annotated directly (1):
- OGA (O-GlcNAcase): involved in, IBA; IEA

Genes annotated directly: involved in, IEA (8):
ST6GALNAC6, PCSK6, MAN1A2, ERP44, ST6GALNAC3, ST8SIA6, ST8SIA3, MAN1A1

Further genes annotated to more specific terms (253):
A0A8I3MG14, A0A8I3PHR6, A0A8I3RS29, A4GNT, ACCS, ADAMTS12, ADAMTS20, ADAMTS4, ADAMTS7, ALG1, ALG10, ALG11, ALG12, ALG14, ALG2, ALG3, ALG5, ALG6, ALG8, ALG9, ANGPT1, B3GALNT1, B3GALNT2, B3GALT2, B3GALT4,
B3GALT5, B3GALT6, B3GAT1, B3GAT2, B3GAT3, B3GLCT, B3GNT3, B3GNT4, B3GNT6, B3GNT7, B3GNT8, B3GNT9, B4GALT1, B4GALT2, B4GALT3, B4GALT4, B4GALT5, B4GALT6, B4GALT7, B4GAT1, C1GALT1C1, C24H20orf173, CHPF, CHPF2, CHST1,
CHST10, CHST11, CHST12, CHST13, CHST3, CHST7, CHST8, CHST9, CHSY1, CHSY3, COG3, COG7, COLGALT1, CRPPA, CSGALNACT1, CSGALNACT2, CTSV, DAD1, DDOST, DERL3, DOLPP1, DPAGT1, DPM1, DPM2, DPY19L1,
DSE, DSEL, EDEM1, EDEM2, EDEM3, ENGASE, ENTPD5, ENTPD6, EOGT, EXT1, EXTL1, EXTL3, FAM20B, FBXO17, FBXO2, FBXO27, FBXO44, FBXO6, FKRP, FKTN, FUT2, FUT2B, FUT4, FUT5, FUT7,
FUT8, FUT9, GALNS, GALNT1, GALNT10, GALNT11, GALNT12, GALNT13, GALNT14, GALNT15, GALNT16, GALNT17, GALNT18, GALNT2, GALNT3, GALNT5, GALNT6, GALNT8, GALNT9, GALNTL6, GANAB, GANC, GCNT1, GFPT1, GFPT2,
GLB1, GLCE, GMPPB, GNPTAB, GNS, GORAB, GPC1, GUSB, GXYLT1, GXYLT2, HEXA, HEXB, HGSNAT, HIF1A, HPSE, HS2ST1, HS3ST1, HS3ST2, HS3ST3A1, HS3ST5, HS3ST6, HS6ST1, HYAL4, IDUA, KRTCAP2,
LARGE1, LARGE2, LOC100682872, LOC100683242, LOC100684247, LOC100684456, LOC102152620, LOC102156298, LOC111097775, LOC119868947, LOC119872320, LOC476397, LOC489516, LOC489707, MAGT1, MAN1C1, MAN2A1, MAN2A2, MANBA, MGAT2, MGAT4A, MGAT4B, MGAT4C, MGAT4D, MGAT4E,
MGAT4F, MGAT5, MGAT5B, MOGS, MPDU1, NAGLU, NCCRP1, NDST1, NDST2, NDST3, NDST4, NEU2, NEU4, NGLY1, NPC1, NUS1, OGT, OST4, OSTC, PMM1, PMM2, POFUT1, POFUT2, POFUT3, POFUT4,
POGLUT1, POGLUT2, POGLUT3, POMGNT1, POMGNT2, POMK, POMT1, POMT2, PRKCSH, PXYLP1, RFT1, RPN1, RPN2, RXYLT1, SGSH, SLC35B2, SLC35G6, SRD5A3, ST3GAL1, ST3GAL2, ST3GAL3, ST3GAL4, ST3GAL5, ST3GAL6, ST6GAL1,
ST6GAL2, ST6GALNAC1, ST6GALNAC2, ST6GALNAC4, ST6GALNAC5, ST8SIA1, ST8SIA2, ST8SIA4, ST8SIA5, STT3A, STT3B, SULF1, SULF2, TET2, TET3, TMEM258, TMEM260, TMTC1, TMTC2, TMTC3, TMTC4, TUSC3, UBE2J1, UGGT1, UGGT2,
XXYLT1, XYLT1, XYLT2

Identifier: GO:0009100
Synonyms: glycoprotein metabolism
Parent terms: is a protein metabolic process; is a carbohydrate derivative metabolic process
Child terms with annotated genes: proteoglycan metabolic process (67); glycoprotein catabolic process (30); protein deglycosylation (3); glycoprotein biosynthetic process (221); elastin metabolic process (2)
